# hypothyroidism

Organism: Homo sapiens
Source: DISEASES (Jensen lab), experiments channel; confidence from 1 to 5

A thyroid gland disease which involves an underproduction of thyroid hormone.

Genes annotated directly: confidence 1, TIGA (235):
ACAP1, ACBD4, ADCY7, ADGRD2, ADPRH, AGO2, ARHGEF18, ARMC12, ARMC2, ARMS2, ARRDC5, ATP9B, BACE1, BANF2, BAZ2B, BRD7, BTBD16, C6orf15, CAMK4, CCHCR1, CCR8, CD226, CD274, CD302, CD80,
CDC37, CDHR5, CEP128, CEP57L1, CEP76, CHRAC1, CIP2A, CLDN7, CLNK, CLPS, CLPSL1, CLPSL2, CTDNEP1, CTLA4, CX3CR1, DDX59, DEAF1, DGKA, DOK6, DRD4, DUSP22, DZIP3, EDARADD, EFCAB13, EIF5A,
ELMO1, ELP5, EPS8L2, ERBB3, ERO1B, ESYT1, EXOC2, FAM76B, FAP, FDX2, FEM1A, FHL3, FKBP5, FMNL1, FOXA2, FYN, GABARAP, GCA, GOT1, GPR18, GPR183, GPS2, HDGF, HEATR1, HES5,
HEXIM1, HEXIM2, HHLA2, HLA-DQA2, HLA-DQB2, HLA-DRB5, HRAS, HTRA1, ICAM1, ICAM3, ICAM4, ICAM5, ICOS, IFIH1, IFNE, IGFBP2, IGFBP5, ILRUN, INPP5B, INSR, INSRR, IRF4, IRF7, ISG20L2, ITGB3,
JAK1, KCTD11, KIF14, KPNB1, LGALS8, LHFPL5, LMNTD2, LRRC56, LY75, MACIR, MAGI3, MAN2A1, MAP3K14, MARCHF7, METTL25B, MGME1, MMEL1, MRPL10, MRPL24, MRPL4, MTF1, MTMR3, MUC21, MUC22, MUCL3,
MYH15, MYL4, MYL6, MYL6B, NEK6, NEURL4, NFATC1, NKX2-3, NLGN2, NRG1, NTN1, NTRK1, OSBPL7, OVOL2, P2RY10, PA2G4, PAFAH1B2, PANK4, PCSK7, PDCD1LG2, PDE4A, PDE7B, PEAR1, PHF23, PHRF1,
PIK3R5, PIK3R6, PLA1A, PLCD3, PLCH2, PLEKHA1, PLGRKT, PLIN3, PLSCR3, POGLUT1, PPIP5K2, PRCC, PRXL2B, PSMB7, PSMG2, PSORS1C1, PSORS1C2, PTK2, PTPN2, PYM1, RAD51B, RASSF7, RAVER1, RAVER2, RLN1,
RLN2, RNF214, RPL41, RPSA, RTTN, RUNX3, SAMD5, SASH1, SCT, SESN1, SF3A3, SFTA2, SH2D2A, SIDT2, SIK3, SKP1, SLC25A28, SLC25A38, SLC2A4, SMARCC2, SNRPC, SNX5, SPATA32, SPEM1, SPEM2,
SPEM3, STAB2, STARD4, SYN2, TAGLN, TANK, TBKBP1, TBX21, TCF7, TENT4B, TICAM1, TIMMDC1, TIMP4, TMEM102, TMEM256, TMEM39A, TMEM80, TMEM95, TNFRSF14, TNFSF11, TNK1, TNP1, TRAF3IP2, TSHR, TTC34,
TYK2, UBAC2, UHRF1, UTP11, VDAC1, YBX2, ZC3H10, ZGLP1, ZNF365, ZNF557

Genes annotated directly: confidence 2, TIGA (105):
ADM5, AP2A1, AP4B1, ARID5B, ATXN2, BACH2, BCL2L12, BCL2L15, C12orf42, C17orf113, C1QTNF6, C1QTNF9, CAPZB, CD247, CD44, CD69, CDK2, CDX2, CEP43, CLEC2B, CLEC2D, CLECL1, CPT1C, CREG1, CUX2,
CYTH4, DCLRE1B, DHX58, FAM149A, FLT3, FOXE1, GHDC, HCRT, HIPK1, HLA-DQA1, HLA-DRB1, HORMAD2, HSPB9, IFI30, IKZF4, IL15RA, IL2RA, IL2RB, IQCN, IRF3, JUND, KAT2A, KCNH4, KLRF1, LIF,
LPP, LSM4, MICOS10, MPV17L2, NBL1, NCBP1, PDE10A, PDE8B, PFKFB3, PGPEP1, PHETA1, PHF20L1, PHTF1, PMEL, POLR1C, POU2F1, PRMT1, PRR12, PTPN22, PXDN, RAB3A, RAB5B, RAB5C, RAC2, RASGRP1,
RBM17, RBPJ, RNASET2, RPS26, RPS6KA2, RRAS, RSBN1, RTKN2, SCAF1, SH2B3, SLC1A2, SMIM20, SNTG2, SPATA13, SSTR3, STAT1, STAT4, STAT5B, SUOX, TG, TLR3, TMPRSS6, TPO, TRIB2, TSKS,
TSLIG3B, URAD, VAV3, XPA, ZNF385C

Identifier: DOID:1459
Synonyms: hypothyroidisms; thyroid deficiency; thyroid insufficiency; Thyroid-Stimulating Hormone Deficiencies; Thyroid Stimulating Hormone Deficiency; TSH Deficiencies
Parent terms: is a syndrome; is a thyroid gland disease
